Organism: Drosophila melanogaster
Source: Alliance of Genome Resources curated wild-type expression

Genes expressed here (5):
- eve (even skipped): (embryonic stage 11, immunohistochemistry) PMID:2877745; (embryonic stage 11, immunohistochemistry) PMID:2884106; 38 more
- Kr (Kruppel): (embryonic stage 7, in situ reporter) PMID:7925003; (embryonic stage 10, in situ reporter) PMID:7925003; 3 more
- Ubx (Ultrabithorax): (early extended germ band stage, in situ reporter) PMID:1680676; (embryonic stage 17, immunohistochemistry) PMID:1970762; 53 more
- tsh (teashirt): (embryonic stage 11, immunohistochemistry) PMID:7555708
- Antp (Antennapedia): (embryonic stage 11, immunohistochemistry) PMID:7555708; (embryonic stage 17, in situ reporter) PMID:7907545; 9 more

Further genes annotated to more specific terms (2):
- T48 (Transcript 48)
- CdGAPr (Cd GTPase activating protein-related)

Structure: parasegment 5
Embryonic metameric unit comprising the posterior compartment of thoracic segment 2 and the anterior compartment of thoracic segment 3.
Identifier: FBbt:00000143
Parent terms: is a parasegment
Child terms with annotated genes: mesothoracic segment posterior compartment (2); metathoracic segment anterior compartment (1)
